h4 histone acetyltransferase complex
Homo sapiens, Harmonizome dataset COMPARTMENTS Text-mining Protein Localization Evidence Scores

A protein complex which is capable of H4 histone acetyltransferase activity. (Gene Ontology, GO_1902562)

Set type: cellular component
Association: protein-cellular component associations from automated text-mining of biomedical literature
Measurement: association by text-mining

Genes (86):
- ISCA2 (iron-sulfur cluster assembly 2)
- GLYATL1 (glycine-N-acyltransferase like 1)
- H4C1 (H4 clustered histone 1)
- H4C15 (H4 clustered histone 15)
- H4C2 (H4 clustered histone 2)
- H4C3 (H4 clustered histone 3)
- H4C4 (H4 clustered histone 4)
- H4C12 (H4 clustered histone 12)
- H4C11 (H4 clustered histone 11)
- H4C9 (H4 clustered histone 9)
- H4C8 (H4 clustered histone 8)
- H4C5 (H4 clustered histone 5)
- H4C6 (H4 clustered histone 6)
- H4C14 (H4 clustered histone 14)
- H4C16 (H4 histone 16)
- H4C13 (H4 clustered histone 13)
- KAT5 (lysine acetyltransferase 5)
- EP400 (E1A binding protein p400)
- MRGBP (MRG domain binding protein)
- DMAP1 (DNA methyltransferase 1 associated protein 1)
- TRRAP (transformation/transcription domain associated protein)
- SIRT7 (sirtuin 7)
- SIRT4 (sirtuin 4)
- SIRT5 (sirtuin 5)
- SIRT6 (sirtuin 6)
- MORF4L2 (mortality factor 4 like 2)
- SRRT (serrate, RNA effector molecule)
- SRCAP (Snf2 related CREBBP activator protein)
- YEATS4 (YEATS domain containing 4)
- ING1 (inhibitor of growth family member 1)
- H2AC20 (H2A clustered histone 20)
- H2AC18 (H2A clustered histone 18)
- H2AC19 (H2A clustered histone 19)
- SMARCC1 (SWI/SNF related BAF chromatin remodeling complex subunit C1)
- BDP1 (BDP1 general transcription factor IIIB subunit)
- SUDS3 (SIN3A corepressor complex component SDS3)
- RUVBL1 (RuvB like AAA ATPase 1)
- HINT1 (histidine triad nucleotide binding protein 1)
- SETD2 (SET domain containing 2, histone lysine methyltransferase)
- H2AX (H2A.X variant histone)
- TADA3 (transcriptional adaptor 3)
- TRIM10 (tripartite motif containing 10)
- TRIM26 (tripartite motif containing 26)
- TRIM15 (tripartite motif containing 15)
- TBX2 (T-box transcription factor 2)
- KDM5C (lysine demethylase 5C)
- SMARCA2 (SWI/SNF related BAF chromatin remodeling complex subunit ATPase 2)
- SMG1 (SMG1 nonsense mediated mRNA decay associated PI3K related kinase)
- SIRT2 (sirtuin 2)
- RUVBL2 (RuvB like AAA ATPase 2)
- SIRT3 (sirtuin 3)
- MORF4 (mortality factor 4 (pseudogene))
- ACTR3B (actin related protein 3B)
- SMARCA4 (SWI/SNF related BAF chromatin remodeling complex subunit ATPase 4)
- ING3 (inhibitor of growth family member 3)
- OFD1 (OFD1 centriole and centriolar satellite protein)
- ATM (ATM serine/threonine kinase)
- KSR1 (kinase suppressor of ras 1)
- TBX5 (T-box transcription factor 5)
- NPAT (nuclear protein, coactivator of histone transcription)
- VPS72 (vacuolar protein sorting 72 homolog)
- H2AZ1 (H2A.Z variant histone 1)
- H3-7 (H3.7 histone (putative))
- H3-3A (H3.3 histone A)
- H3-3B (H3.3 histone B)
- DNMT1 (DNA methyltransferase 1)
- SMARCA1 (SNF2 related chromatin remodeling ATPase 1)
- TP53 (tumor protein p53)
- SIRT1 (sirtuin 1)
- UBE2N (ubiquitin conjugating enzyme E2 N)
- H2AC12 (H2A clustered histone 12)
- H2AC14 (H2A clustered histone 14)
- H2AJ (H2A.J histone)
- H2AC7 (H2A clustered histone 7)
- H2AC17 (H2A clustered histone 17)
- H2AC11 (H2A clustered histone 11)
- GLI2 (GLI family zinc finger 2)
- MACROH2A2 (macroH2A.2 histone)
- H2AZ2 (H2A.Z variant histone 2)
- H2AC8 (H2A clustered histone 8)
- H2AC4 (H2A clustered histone 4)
- H2AB1 (H2A.B variant histone 1)
- H2AB2 (H2A.B variant histone 2)
- MACROH2A1 (macroH2A.1 histone)
- PRKDC (protein kinase, DNA-activated, catalytic subunit)
- TPR (translocated promoter region, nuclear basket protein)
